Organism: Rattus norvegicus
Source: Rat Genome Database disease ontology annotations
Evidence codes: ISO sequence orthology; ISS sequence or structural similarity

Genes annotated directly (3):
- Myh7 (myosin heavy chain 7): ISO from ClinVar PMID:17576681
- Scn4a (sodium voltage-gated channel alpha subunit 4): ISO from CTD PMID:1316765; ISO from ClinVar PMID:25741868
- Clcn1 (chloride voltage-gated channel 1): ISO from ClinVar PMID:10051520; ISO from CTD PMID:20399394; ISO PMID:7951242; 1 more

Disease: myotonia congenita
A muscle tissue disease that is characterized by slow muscle relaxation associated with hyperexcitation of the muscle fibres.
Identifier: DOID:2106
Synonyms: Batten Turner congenital myopathy; Congenital Myotonia; Generalized Myotonia; Generalized Myotonias; myotonia levior; Thomsen and Becker disease
Parent terms: is a physical disorder; is a congenital myopathy; is a myotonic disease; is a Nervous System Heredodegenerative Disorders
Child terms with annotated genes: Becker disease (1); Thomsen disease (1); Potassium Aggravated Myotonia (1)
